GRACILE syndrome
Homo sapiens, Rat Genome Database disease ontology annotations

A mitochondrial disorder characterized by fetal growth restriction, aminoaciduria, cholestasis, iron overload, lactocidosis, and early death that has material basis in homozygous or compound heterozygous mutation in the BCS1L gene on chromosome 2q35.

Identifier: DOID:0111455
Synonyms: Fellman disease; Fellman syndrome; Finnish lactic acidosis with hepatic hemosiderosis; Finnish Lethal Neonatal Metabolic Syndrome; FLNMS; growth delay-aminoaciduria-cholestasis-iron overload-lactic acidosis-early death syndrome
Parent terms: is a autosomal recessive disease; is a hemosiderosis; is a cholestasis; is a syndrome; is a lactic acidosis; is a mitochondrial metabolism disease; is a Renal Aminoacidurias; is a Fetal Growth Retardation
Evidence codes: EXP inferred from experiment; IAGP association of genotype and phenotype; ISS sequence or structural similarity

Genes annotated directly (2):
- BCS1L (BCS1 ubiquinol-cytochrome c reductase complex chaperone): EXP from CTD; IAGP from ClinVar; IAGP from OMIM; 14 more
- MT-TS1 (mitochondrially encoded tRNA serine 1 (UCN)): IAGP from ClinVar PMID:25741868
